nasal cavity mucosa
Mus musculus, Alliance of Genome Resources curated wild-type expression

Identifier: EMAPA:36026
Parent terms: part of nasal cavity
Child terms with annotated genes: nasal cavity respiratory epithelium (281); nasal cavity lamina propria (12); olfactory segment of nasal mucosa (17)
Aspect: anatomical structure

Genes expressed here (16):
- Slc22a1 (solute carrier family 22 (organic cation transporter), member 1): (TS28, RT-PCR) PMID:15369770
- Runx1 (runt related transcription factor 1): (TS20, RNA in situ) PMID:7647375; (TS21, RNA in situ) PMID:7647375
- Slc22a20 (solute carrier family 22 (organic anion transporter), member 20): (TS28, RT-PCR) PMID:15369770
- Slc22a6 (solute carrier family 22 (organic anion transporter), member 6): (TS28, RT-PCR) PMID:15369770
- Slc22a21 (solute carrier family 22 (organic cation transporter), member 21): (TS28, RT-PCR) PMID:15369770
- Becn1 (beclin 1, autophagy related): (TS24, immunohistochemistry) PMID:23793984
- Ncam1 (neural cell adhesion molecule 1): (TS26, immunohistochemistry) PMID:9593910
- Slc22a5 (solute carrier family 22 (organic cation transporter), member 5): (TS28, RT-PCR) PMID:15369770
- Trpv4 (transient receptor potential cation channel, subfamily V, member 4): (TS28, RT-PCR) PMID:29124201
- Adamtsl5 (ADAMTS-like 5): (TS24, immunohistochemistry) PMID:23010571
- Slc22a2 (solute carrier family 22 (organic cation transporter), member 2): (TS28, RT-PCR) PMID:15369770
- Ca2 (carbonic anhydrase 2): (TS28, RT-PCR) PMID:29124201
- Or10a4 (olfactory receptor family 10 subfamily A member 4): (TS28, knock-in reporter) PMID:10559395
- Pam16 (presequence translocase-asssociated motor 16): (TS23, immunohistochemistry) PMID:12704206; (TS26, immunohistochemistry) PMID:12704206
- Aqp4 (aquaporin 4): (TS23, immunohistochemistry) PMID:24915007
- Slc22a4 (solute carrier family 22 (organic cation transporter), member 4): (TS28, RT-PCR) PMID:15369770

Further genes annotated to more specific terms (299):
1700012B09Rik 1700024G13Rik 1700025G04Rik Abhd14b Abhd2 Acadl Ace2 Acsl5 Adam28 Adi1 Agpat5 Ak7 Akr1c6 Aldh1a1 Alx1 Alx3 Ankrd6 Ano1 Ano6 Anxa8 Ap1m2 Apex1 Aplp1 Arhgef19 Arl8b
Arrdc1 Atl2 Atp1b1 Atp6v0a4 Atp6v1b1 AU040320 Bbs9 BC027582 Bglap3 Bltp2 Btg4 C1qtnf3 Capsl Card14 Casp6 Cblc Cbr2 Cdca7l Cdcp1 Cdk5rap1 Cdkn1a Cers4 Ces1d Cetn3 Cfap144
Cfap161 Cfap206 Cfap251 Cfap52 Cfap57 Cfap69 Cmtm8 Col17a1 Col18a1 Col28a1 Cox19 Coxfa4 Crabp2 Creg2 Cryl1 Ctse Cx3cl1 Dbr1 Dcaf17 Dcaf4 Dctd Dgat2 Dgka Dhcr24 Dlk2
Dlx4 Dmbx1 Dnaaf1 Dnai3 Drc1 Drc3 Drc4 Dsc2 Dstn Dtx2 Dyrk3 Eif4enif1 Elavl2 Elmo3 Eloc Ephx1 Eppk1 Eps8l2 Erbb3 F11r Fam110d Fam167a Fastkd5 Fiz1 Flot1
Fmo2 Foxa1 Foxj1 Frk Fv1 Fxyd3 Gbp10 Gbp6 Gde1 Ggt7 Gnrh1 Gpx7 Grhl2 Gsta4 Hdc Hes3 Hes6 Hey1 Hhip Hmga1 Hmga1b Hmox2 Homer1 Homer2 Homer3
Hspg2 Ifitm1 Ifrd1 Igsf9 Inhba Iqcg Irx3 Kbtbd11 Kif26a Kif2c Klf7 Kpna1 Krt14 Krt18 Krt23 Krt4 Krt5 Krt8 L1cam Ldlrap1 Lgals1 Limk2 Lipg Llgl2 Lratd1
Lrrc23 Lrrc51 Lrrc8d Mageh1 Mak Maob Mapk13 Mapk15 Mdk Mdm2 Meis1 Melk Met Mfsd2a Mki67 Mlf1 Mpp3 Mrpl24 Msx2 Mt1 Mt2 Muc5ac Myt1 Ndfip2 Nectin4
Ngfr Nhlh1 Nip7 Nkd2 Nme5 Nme7 Nrg1 Nrxn1 Odr4 Omp Orai2 Orc5 Otx1 Pacsin1 Parp8 Patz1 Pax3 Pcna Pcolce2 Pdgfc Perp Pgap2 Phf6 Pidd1 Pithd1
Pla2g7 Plekha7 Plet1 Plxna1 Plxna3 Por Ppa1 Ppil1 Ppme1 Prph Prss8 Psmd12 Psme3ip1 Ptch2 Ptn Pwwp3a Rab25 Rab6b Rara Rassf4 Rassf9 Rbm47 Reg3g Rgs11 Rgs5
Rhov Ripk4 Rnf8 Rsph14 Rsph4a S100a14 S100b Saxo2 Sdcbp Sec11a Sema3e Serpinb11 Shh Sik1 Six1 Slc17a9 Slc35f2 Slc8a1 Smyd2 Snrpn Sntn Snurf Sod1 Sorbs1 Sox10
Spaca9 Spag17 Spice1 Spint2 Sptlc3 Stk38 Stra6 Stxbp2 Sult2b1 Taco1 Tbx22 Tcaf2 Tead1 Tfap2a Tfap2b Tff3 Tfip11 Timm8b Tmem107 Tmem212 Tmem33 Tmem50b Tmem70 Tonsl Tpgs2
Tppp Tppp3 Trim62 Trp63 Tubb3 U2af2 Ubash3b Ube2e1 Ube2t Ugt1a6b Unc5d Usp15 Usp25 Vezt Vill Wnt6 Wnt7b Xbp1 Zbtb7b Zfp474 Zfp7 Zfp750 Zmiz2 Zmynd10
